Organism: Arabidopsis thaliana
Source: Gene Ontology annotations
Aspect: biological process
Evidence codes: IEA electronic annotation

Genes annotated directly (1):
- AT5G26680 (5'-3' exonuclease family protein): involved in, IEA

GO term: DNA replication, removal of RNA primer
Removal of the Okazaki RNA primer from the lagging strand of replicating DNA, by a combination of the actions of DNA polymerase, DNA helicase and an endonuclease.
Identifier: GO:0043137
Synonyms: Okazaki initiator RNA removal
Parent terms: is a RNA catabolic process; part of DNA replication
